Gene set: PMC7553275-ppat.1008851.s008.xlsx-UP Expec Genes overlap-Common To Duodenum And Jejunum And Ileum
Species: Homo sapiens
Database: Enrichr library Rummagene signatures
Study: PMC7553275
Set type: gene sets mined from supplementary tables of open-access papers
Resource: https://rummagene.com/

Labelled up (19):
CXCL1, CSF2, TNIP1, C2CD4B, GLUL, NFKB1, SAV1, NOCT, C2CD4A, ICAM1, CDV3, PMAIP1, MAP3K8, CXCL2, IL17C, SOD2, CXCL3, ARRDC3, NFKB2
